# CD4-positive, alpha-beta T cell costimulation

Organism: Mus musculus
Source: Gene Ontology annotations
Aspect: biological process
Evidence codes: IDA direct assay; IEA electronic annotation; ISO sequence orthology; ISS sequence or structural similarity

The process of providing, via surface-bound receptor-ligand pairs, a second, antigen-independent, signal in addition to that provided by the T cell receptor to augment CD4-positive, alpha-beta T cell activation.

Genes annotated directly (2):
- Cd81 (CD81 antigen): involved in, ISS; IEA; ISO
- Tnfsf4 (tumor necrosis factor (ligand) superfamily, member 4): involved in, IDA PMID:20639485

Identifier: GO:0035783
Synonyms: CD4-positive, alpha beta T cell costimulation
Parent terms: is a T cell costimulation; is a positive regulation of CD4-positive, alpha-beta T cell activation
